GCT
Homo sapiens, Enrichr library DepMap WG CRISPR Screens Broad CellLines 2019

Set type: genes whose CRISPR knockout reduces the fitness of a cancer cell line
Resource: https://depmap.org/

Genes (328):
AAAS ABCB10 ABCG1 ACACA ACLY ACSL3 ACTG1 ACTR3 ACTR5 ACVR1B ACVR2A ADSS2 AFDN AMD1 AMY2A ANKHD1 APC ARHGEF5 ARID2 ARMC5 ASH2L ATG9A ATP1B3 ATP5F1A ATP5MG
ATP5PF ATXN10 BET1 BPTF BRAF BRAT1 BRD2 BRIP1 C17orf58 C19orf25 C1orf74 CAB39 CASC3 CCDC107 CCDC6 CCP110 CCS CDCA3 CDH2 CDK4 CDS2 CENPP CEP135 CEP152 CEP55
CEP97 CHCHD3 CHTF18 CHTOP CIP2A CIT CLCC1 CMIP COQ5 COQ6 COQ7 COQ8B COX18 CPAP CRAMP1 CSDE1 CTU1 CYP4F11 DCPS DDRGK1 DERL2 DHX29 DIDO1 DLG5 DMRTA2
DNAAF5 DNAJB6 DNAJC13 DNAJC21 DNM1 DNMT1 DOLPP1 DPH1 DPH2 DPH5 DSCC1 DTX2 EED EFR3A EGLN1 EGLN2 ELOVL1 ERCC4 ESCO2 EXOC2 F2R FAM120A2P FANCC FANCF FANCG
FANCL FBXL18 FBXO42 FBXW11 FLII FSAF1 GADD45GIP1 GATB GGT1 GLRX3 GPATCH1 GPHRA GPI GPRIN2 GTF2H2 GTF3C3 GTPBP10 HK2 HNRNPCL1 IBA57 ICMT IDH3A IGSF3 ILK IMPA2
INTS12 IPO5 IPPK ITGAV ITGB5 ITPK1 JUN KCTD10 KDSR KHSRP KIAA1143 KMT5A LAMTOR1 LARP1 LCMT1 LENG1 LIMS1 LIN54 MAP3K7 MAPKAP1 MAPRE1 MED27 MEMO1 MEN1 MGAT1
MIDEAS MIMS1 MORC2 MRM2 MRPL22 MRPL23 MRPL24 MRPL37 MRPL44 MRPL46 MRPS18C MRPS2 MRPS28 MRPS30 MRTFA MSL1 MTERF4 NAGLU NBPF6 NCOA4 NEMF NISCH NPIPB5 NPIPB6 NRBF2
NSMCE4A NUP37 NUP50 NUP58 ODR4 OPA1 OR1E2 OR4M2 OR4N2 PA2G4 PABIR1 PALB2 PARL PARN PCNT PDCD6IP PDS5A PDS5B PEX1 PFDN4 PGM5 PGP PHF24 PIAS1 PITRM1
PKN2 PMM2 PNISR POLG POLQ POLR1G POTEI PPP6R3 PRAMEF17 PRAMEF5 PRKAR1A PRSS50 PSMF1 PTCD1 RAB4A RAD1 RAD51B RAPH1 RB1CC1 RBFA RBM23 RBM34 RBX1 RELA REXO2
RFC1 RFK RFWD3 RHEB RHOA RNF138 RNF31 RPIA RPL13A RPUSD3 RPUSD4 RRAGA SAMD4A SAP130 SCAF4 SDF2L1 SDHAF1 SEPHS1 SET SETD1B SETD5 SHFL SHLD1 SLC16A1 SLC1A5
SLC2A1 SLC39A10 SLC3A2 SLX9 SMG8 SNRPB2 SPRR2G SPTSSA SREBF1 SSB STK11 STT3B SUDS3 SWSAP1 SYNCRIP SYPL2 SYT15 TAF1A TAF4 TEAD1 TEF TEPSIN TESK1 TIMM17A TIPARP
TIPRL TMEM208 TMEM240 TMEM97 TRAF2 TRIM49C TRIO TRMT10C TRMT6 TRMT61A TRUB2 TSC22D2 TTC14 TTF1 TTLL11 TVP23C TXN2 TYMS UBE2G2 UBE2T UBE4B UBIAD1 UCHL5 UFSP2 UGCG
UGP2 UMPS USP17L5 UTP6 UXS1 VCL VDAC1 VKORC1L1 VPS4A VPS72 WDR59 WDR83 WDR91 WWTR1 XRCC1 YME1L1 YPEL1 ZC3HC1 ZFP36L1 ZNF133 ZNF24 ZNF335 ZNF367 ZNF384 ZNF593
ZNF622 ZNF680 ZNHIT1
